GO term: dehydroascorbic acid transmembrane transporter activity
Species: Canis lupus familiaris
Database: Gene Ontology annotations
Description: Enables the transfer of dehydroascorbate, 5-(1,2-dihydroxyethyl)furan-2,3,4(5H)-trione, from one side of a membrane to the other.
Identifier: GO:0033300
Synonyms: dehydroascorbate transporter activity
Parent terms: is a vitamin transmembrane transporter activity
Aspect: molecular function
Evidence codes: IEA electronic annotation

Genes annotated directly: enables, IEA (4):
SLC2A8, SLC2A10, SLC2A2, SLC2A1
